# vulval muscle, type 1(WBbt:0006917)

Organism: Caenorhabditis elegans
Source: WormEnrichr library Anatomic Associations WormBase 2018
Set type: genes associated with an anatomical structure

Genes (19):
- rbc-1 (RAVE complex protein Rav1 C-terminal domain-containing protein)
- npr-16 (G-protein coupled receptors family 1 profile domain-containing protein)
- rev-1 (DNA repair protein REV1)
- dhs-5 (putative oxidoreductase dhs-5)
- nkb-1 (Sodium/potassium-transporting ATPase subunit beta-1)
- cdh-4 (Cadherin-4)
- apx-1 (Anterior pharynx in excess protein 1;Delta-like protein;EGF-like domain-containing protein)
- elt-1 (GATA-type domain-containing protein;Transcription factor elt-1)
- arrd-15 (Arrestin C-terminal-like domain-containing protein;Arrestin domain-containing protein 15)
- unc-53 (Adapter protein unc-53;Calponin-homology (CH) domain-containing protein)
- F44B9.2 (uncharacterized protein)
- seb-2
- arg-1 (Delta-like protein)
- ergi-3 (Endoplasmic reticulum-Golgi intermediate compartment protein 3)
- gly-18 (GLYcosylation related)
- egl-15 (Myoblast growth factor receptor egl-15;receptor protein-tyrosine kinase)
- ace-1 (Acetylcholinesterase 1)
- fbxl-4 (F-box domain-containing protein)
- M60.6 (Tetraspanin family protein)
